# ZNF557 (zinc finger protein 557)

Organism: Homo sapiens
Source: ChEA3 tissue library, cervix
Content: genes co-expressed with the factor in samples of this tissue

Co-expressed genes (300):
ZBTB25, CEP43, AGO3, ZNF26, TVP23C, SLC35E3, SLC25A16, METTL21A, CYP3A5, RPS6KA5, RPAIN, INTS6, EXOSC6, MCF2L2, DNASE1, INO80C, PCSK7, HYKK, MAPKAPK5, EYS, ZNF891, HELB, MEIOC, RP11-111M22.2, ZNF791,
TOGARAM2, KIR3DX1, TRAPPC2, INPP5B, ACVR2B, RP11-307A17.2, NOL9, ZBTB8A, GDAP2, ZNF814, DOC2A, ZNF493, PCBD2, SFXN2, PLCE1, ZNF431, SLC16A4, MMS22L, KAT7, VPS53, SLC60A2, KLRD1, PIAS2, SUZ12P1, ZNF200,
RNF125, ATCAY, AACS, TSPAN31, RNFT2, ZNF562, NABP1, ALG11, MPV17L, TTF2, ZNF37BP, ZNF382, CFLAR, FANCD2, C5AR2, RP11-10O17.1, RGPD5, PEX26, ZNF714, ZNF619, VWA5B1, ZNG1C, SCAND2P, RC3H1, CASP8,
PGM5P2, RUFY2, ZNF506, FBXL20, ATP6V0A2, TMEM116, ZNF445, MDM4, COG8, RDH16, PCDHA4, NOPCHAP1, CLN5, AP5S1, SHISA9, STARD9, IBA57, SCLY, SIRT5, ARSG, CLIP1, CNKSR3, LCLAT1, SPRYD4, DRAXIN,
INTU, ARIH1, RSRP1, GATAD1, SENP5, N4BP2L2, FAM228B, PARP15, ATXN3, ORC6, TRMT9B, ZNF7, CTC-479C5.12, TLCD2, MTRFR, RPAP2, THADA, ANGPT2, TMEM182, ZKSCAN3, BBIP1, CBFA2T2, PLXDC1, GON4L, ABCD4,
AP4S1, HLA-DQA1, MYLK3, RAD52, FRK, RAD51D, ZNF546, SLCO1A2, FAM227A, SRSF6, DENND4A, C15orf40, MMACHC, DRC8, SANBR, LIN28A, TMEM41A, NFX1, CCNL1, FGF13, IRGQ, MED17, DAPK2, HINFP, HNRNPA1P54,
ORC4, WTIP, HCAR1, ADAMTSL3, ICE2, SRGAP1, PPP1R9A, YAF2, ZNF283, MTO1, SCAI, ZNF774, PPIP5K2, ZNF419, ARID2, SMAD2, MIPOL1, PIGL, SFI1, SGSM1, ASTN2, TRIM41, IL12RB1, CFAP69, DUSP28,
POU5F2, FTO, ZNF320, GPALPP1, PSMG4, ZNF234, C2CD3, ZNF780A, LINC02210, PHC3, ANKRD45, VSIG10, KPNA5, POLR2J3, NEK5, ZNF70, CHD7, ASB3, OPHN1, ZNF587B, SULT1B1, LIPG, FZD5, CYB5R5, RAD51C,
NRDE2, ELAPOR1, C12orf76, ZBTB3, EDRF1, DDX52, TIPE1, CHRNA7, ZNF519, PIK3C3, ZNF844, TCEANC2, GK5, NANOG, HLCS, CLK4, SRSF4, WDPCP, ZNF674, FSD2, RYR3, CYSLTR1, TNRC6B, GGNBP2, RGS16,
SECISBP2, GFOD2, MEGF11, ST3GAL2, ERVFRD-1, ZBTB8B, EFHC1, NT5DC3, LRIG2, KIAA1328, ZNF780B, SFT2D2, SLC30A7, HPS4, PGBD4, SCRG1, FAM241A, CCDC125, ZNF850, RPP14, PXMP4, CCDC144BP, CHD1, A1BG, RP11-176H8.1,
KIN, TYW5, ICA1L, NOM1, STAG3L3, BDP1, STAG3L2, RP11-823P9.3, NCBP3, B4GALNT2, NXNL2, LTO1, HIF3A, CHST12, S100PBP, AP1M1, C3orf62, CYB5R4, BLOC1S6, NEK8, ZNF8, RBM23, TMEM192, GOSR1, CCDC66,
SHPRH, RSRC2, FEM1A, ATM, NOS1, LINC02898, CCDC122, SLC35A3, ODF2L, MDM2, HEMK1, GPATCH2, DPY19L1P1, ZNG1A, ARL17B, ANKRD36B, ACAP1, MCOLN3, IYD, YIPF4, MAB21L3, MRNIP, SLC6A20, TMEM212, ABI2
